# embryonic camera-type eye morphogenesis (GO:0048596)

Organism: Homo sapiens
Source: miEAA, GO Annotations indirect mature

microRNAs (37):
- hsa-miR-1-3p
- hsa-miR-124-3p
- hsa-miR-1304-3p
- hsa-miR-1343-3p
- hsa-miR-146a-5p
- hsa-miR-216a-5p
- hsa-miR-3144-5p
- hsa-miR-3191-3p
- hsa-miR-324-3p
- hsa-miR-331-3p
- hsa-miR-3605-3p
- hsa-miR-3679-3p
- hsa-miR-4292
- hsa-miR-4446-5p
- hsa-miR-448
- hsa-miR-4652-5p
- hsa-miR-4667-5p
- hsa-miR-4700-5p
- hsa-miR-4772-3p
- hsa-miR-5197-5p
- hsa-miR-652-3p
- hsa-miR-6722-5p
- hsa-miR-6736-3p
- hsa-miR-6742-3p
- hsa-miR-6774-3p
- hsa-miR-6783-3p
- hsa-miR-6787-3p
- hsa-miR-6791-5p
- hsa-miR-6801-3p
- hsa-miR-6810-3p
- hsa-miR-6810-5p
- hsa-miR-6826-3p
- hsa-miR-6852-5p
- hsa-miR-6890-3p
- hsa-miR-744-5p
- hsa-miR-8089
- hsa-miR-939-3p
